Factor: Ikzf1 (IKAROS family zinc finger 1)
Species: Mus musculus
Database: ChIP-Atlas target genes
Method: ChIP-seq peaks within 1 kb of the transcription start site, averaged over public experiments; at most 1,000 genes are listed

Genes ranked by mean peak score (1000):
Ddx20, Chmp5, Bag1, Zfp260, Rps19, Mcrs1, Hjurp, A730008H23Rik, Asmt, Ppp2r1a, Cdiptos, Cdipt, Phf23, Pa2g4, Trappc9, Gpr19, Atad2, Aaas, Fam110a, Sspn, Oasl1, P4hb, Vcl, Zfp91, Lpxn,
Drc8, Mmut, Cenpq, Tmtc3, Cep290, Slx1b, Bola2, Brpf1, Zfat, Tbcb, Polr2i, Rdm1, Polr2a, Ttc9c, Hnrnpul2, Cap1, Zcchc7, Tcf19, Cchcr1, Arhgdib, Bmp2k, Acp2, Zfp607b, Mrpl52, Emsy,
Mis18bp1, Elp5, Ctdnep1, Arln, Kifap3, Vrk1, Thap7, Mfsd8, Zfp36l1, Cmc1, Gpatch8, Nudt13, Cltc, Atxn7l1, Tnrc6b, Nadk, Zfp64, Vcf1, Mtnap1, Raly, Hspa4, Sde2, Rps26, Ccdc107, Fam227b,
Dtwd1, Gm38396, Tcf25, C87436, Hmga1, Huwe1, Elf1, Wdr37, Wbp4, Zfp668, Ubap1, Zfp97, Sfr1, Mzt2, Rmdn1, Pkn3, Dusp2, Idh1, Mtrr, Fastkd3, Abhd18, Picalm, Pop7, Ddx50, Tcf12,
Armc5, Zfp696, Arid4a, Mrpl30, Mitd1, Tnks, Hmga1b, Kri1, Sirt6, Ankrd24, Zzz3, Wipf2, Tti2, Nfkb2, Clta, Skp1, Nbn, Oard1, Nfya, Nfat5, Nudt15, Slc45a4, Pigc, 4930558K02Rik, Rpl37,
Kdm3a, Ciao2b, Matcap2, Smim15, L3hypdh, Jkamp, Alkbh5, Tor1aip2, Rasa1, Slc25a11, Rnf167, Map4k1, Eif3k, Eapp, Clcn4, Arap1, Lnpep, Usp15, Pcna, Ints9, Hmbox1, Ahctf1, Fkbp1a, Mtif2, Bzw1,
Pgghg, Tfg, Mphosph8, Treml2, Zfp710, Tnfaip3, Chaf1a, Rac2, Rab6a, Rps29, Ccdc88a, Tor1aip1, Kpna4, Gpbp1, Lsg1, Trmt11, Pts, Pik3ap1, Ubr7, Gon7, Gm20604, Chrac1, Mprip, Plekhm1, Asf1b,
Tmem229b, Ppp1cb, Cdr1, Phax, Aldh7a1, Orc4, Mbd5, Dhrs13, Tut4, Mib1, Hint3, Mrpl24, Ap1ar, Tial1, Cdt1, Mesd, Pnrc1, Cish, Gbp5, Gapvd1, Fli1, Mapk14, Pold4, Rmi1, Hnrnpk,
Itgb1, Tlnrd1, Eed, Zfp869, Polr3d, Hdlbp, Rhog, Septin2, Rab5a, Mmgt1, Chd8, Ehd1, Ubqln4, Mcm3, Asl, Map3k7, Zfp408, Utp3, Usp48, Paip2, Slc39a13, Arid5a, Mrpl39, Birc6, Ldlrad4,
Tasor2, Lcp2, Tzmp1, Odad1, H3f3b, Stx16, Rnmt, Mims1, Polg, Arhgap11a, C1qtnf1, Bbs4, Ppp4r3b, Topors, Fbxo28, Adam10, Sp1, Rprd1a, Gbp7, Lrrc8c, Pigg, Armc7, Fbxo11, Casp2, Ttpal,
Mbd6, Erc1, Ppp2cb, Kctd11, Pan2, Cr1l, Arih1, Klf7, Sgta, Ibtk, Hnrnpf, Elk4, Med11, Kmt5c, Exoc2, Capza1, Ctsd, Flt3l, Uspl1, Phkg2, Hspa8, Birc2, Dctn1, Gnb2, Tmem109,
Ywhab, Cox14, Upf2, Dnajb12, Nrdc, Ddx5, Cep95, Fam3c, Dmap1, Rab12, Shoc2, Bbip1, Tbrg1, Ptrhd1, Cenpo, Epc1, Hlcs, Dpy19l4, Prkag1, Srp54c, Srp54b, Smg7, Myl12a, Fubp3, Siah2,
Trip12, Cdc20, Dhx16, Polk, Cert1, Fchsd2, H2ac19, H2ac18, Kifc1, Shprh, Utp18, Mbtd1, Kifc5b, Amz2, Polr1has, Polr1h, Taok2, Naf1, Etv6, Phf21a, Lamtor2, Xpnpep3, Vamp4, St13, Nfyc,
Slc35b2, Gabpb1, Malt1, 2310057M21Rik, Laptm5, 5730455P16Rik, Spred1, Gm5165, Lyrm2, Fmc1, Gdi2, Ttc41, Hsp90b1, Adnp, Cox20, Alg13, Rbm39, Wdtc1, Rab11b, Frmd6, Srebf2, Smg9, Atp7a, Mtrf1l, Nvl,
Plekha4, Chuk, Oga, Tinf2, Rbm4b, Actr8, Relb, Gtf2i, Rsrc2, Nup54, Kntc1, Gabpb2, Kmt2d, Ppp1r15a, Iba57, Rac1, Srsf7, Zc3h11a, Zbed6, Kazald1, Pcyt1a, Exoc5, Ap5m1, Rfx3, Appbp2,
Sugt1, Casp8, B3gnt2, Fhit, Dnajc1, Atp6v0a1, Ccm2, Birc3, Nfkbid, Fis1, Napg, Zbtb8os, Rbbp4, Pnrc2, Slc9a9, Cmah, Agfg1, Ost4, Shisa5, Ppp2ca, Nfe2, Zcwpw2, Cyth1, Arih2, Hivep2,
Igll1, Yme1l1, Mastl, Ift38, 1700037C18Rik, Ubald1, Ino80, Zcchc9, 9930111J21Rik2, Zfp335, Tchp, Asxl2, Ube2e3, Rchy1, Lcorl, Fbxo8, Cep44, Rhoh, Klhl24, Matr3, Nceh1, Ppp1r11, Abtb1, Trmt10a, Mttp,
Wbp1l, Ints3, Snrnp35, Tnfsf8, Psmd5, Mei4, Cmtm7, Azi2, Grcc10, Pcbp1, Arfip1, Zfp143, Actr3, Fancc, Cd22, Nr2c2, Leng8, Tcta, Rhoa, Ywhaz, Erbin, Atad2b, Dusp5, Mpc2, Dcaf6,
Gstm1, Cwc25, Phf7, Bap1, Hnrnpa0, Plekhg1, Slc44a1, Slc35a5, Septin7, Atg3, Gm6712, Tars2, Snw1, Eps8l1, Slc2a9, Rnf31, Psme2, Abhd11, Elk3, Ddx52, Pak1ip1, Crem, Cox18, Rbks, Babam2,
H1f2, Mterf1a, Kdm5a, Emc4, Stk3, Rnf14, Cybc1, Zfp438, Ube2d3, Nup93, Ccar1, Trim35, Trim30a, Ly96, Wrap53, Trp53, Pfkm, Dars2, Ttc32, Ints13, Fgfr1op2, Tomm40, Nipbl, Ubac2, Mis12,
Derl2, Rsu1, Il10rb, Polm, Mcl1, Rbm45, Chordc1, Gosr2, Oasl2, Rbpj, Tmem222, Denr, Ubl3, Ccar2, Kmt2a, Zfp267, Gins2, Ccni, 2010109A12Rik, Psmb3, Psmg2, Cep76, Zfp13, Vps26c, Klf6,
9930111J21Rik1, Bcl10, Rraga, Senp1, Rab21, Zbtb20, Pex3, Adat2, Hivep1, Rab14, Sumo1, Coro1b, Nutf2, Calm3, Rnpc3, Pip4p1, Dhrs11, Ifrd1, Rsf1, Nup155, Niban3, Kbtbd2, Qrich1, Commd4, Tlr4,
Spag9, Csrp1, Ing3, Ndc80, Mob4, Wdr11, Cdk12, Pgap2, Nup98, Arl6ip1, Zfp52, Dclre1b, Ap4b1, Fam78a, Tomm7, Ncapg, Isca1, Pank2, Cstf3, Aamdc, Naa50, Hibadh, Il6st, Coa4, Actr2,
Ppp2r5a, Serpinb9, Etf1, Vars1, D17H6S56E-5, Tfpt, Prpf31, Echdc1, Tmem69, Clec2d, Apobec4, Klhl20, Fxr2, Btf3l4, H3c15, H3c14, Eif5a, Puf60, Zfp687, Insig2, Neil1, Kansl1l, Ncstn, Copa, Cep350,
Ddx59, Reps1, Otud5, Gm5431, Tmem59, Il7r, Prmt5, Zfp84, Faap20, Zfp574, Slc25a38, Gabarapl2, Atp2a3, Atf4, Tut7, Zfp597, Ccdc181, Acin1, 1700123O20Rik, Bfsp2, Eif5, Zcwpw1, Eif2s1, Atp6v1d, Oas1c,
Oas1b, Fbxo36, Gpd2, Cds2, Tmem242, Chst3, Tceanc2, Dtymk, Dclre1c, Tex14, Far1, Arhgap30, Unk, Zfp213, Slc33a1, Mlf2, Limd2, Htt, Atl3, Dbi, 3110009E18Rik, Mospd3, C1ra, Wdr77, Atp5pb,
G3bp1, Tjp3, Lat, Sacm1l, Vps35l, Dennd4b, AI467606, Slc17a9, Fus, Fam174a, Baz1a, Bcl7b, Nf1, Zfp646, Rer1, Morn1, Fadd, A630001G21Rik, Mterf1b, Strn3, Rab18, Pdcd6, Arf2, Tsn, Napsa,
Timm13, Ctdsp2, Tmx1, Txndc12, Prkci, Ptgr2, Dusp11, Opa3, Med7, Pkn2, Gga1, Zfp282, Bag6, Pcnt, Atg16l1, Ppp1r16b, Psmd14, Tpm3, Zfyve1, Vps26a, Cdk19, 1810009A15Rik, Ric8b, Rab11a, Nr6a1,
Nedd8, Gmpr2, Riok2, Dynlt2a2, Dynlt2a3, Arpc5l, Gtf3c2, Tasor, Frg2f1, Foxj3, Zc3h6, Vapa, Zfp959, Rpp14, Htd2, Setd1a, Atxn2l, Virma, Knl1, Tcte3, Kansl3, Zbtb5, Nudcd1, Eny2, Lsm4,
Pnn, Unc93b1, Milr1, Arid1b, Pten, Tbxa2r, Asb6, Pdap1, Bud31, Ccnl1, Nf2, Hadhb, Hadha, Tomt, Lamtor1, Peak1, Hmg20a, Lta, Safb2, Safb, Med13, Slc30a7, Extl2, Champ1, Fundc2,
Spef2, Sirt7, Ddx42, Cnot3, Ccdc47, Phf14, Coxfa4, Esyt1, Slc39a8, Nme1, Sh3glb1, Prrg1, Baz2b, Lrif1, Luc7l, Ube2b, Tmf1, Odad4, Tob2, Ifnar1, Rhobtb2, Ucp2, Snrpd3, Gucd1, Cnnm3,
Tgfbrap1, Gne, AI597479, Taf9, Rad17, Ak6, Zscan12, Ogfod3, Hexd, Xtbd1, Ncoa2, Snap47, Rps6ka1, Prrc2a, Jmjd4, Srcap, Cabp1, Stam2, Clk1, Snrnp70, Prkag2, Prkrip1, Ankrd13c, Pip4k2b, Tfcp2,
H4c14, Mars2, Cdk2, Traf3ip3, Kcnb1, Tpr, Odr4, Fam168a, Ythdc1, Selenof, Klf9, Hs2st1, Ap1g1, Eif1, Clptm1l, Ndufs5, Heca, Cxcr4, Uqcrb, Ramacl, Wdr76, Mfap1a, Tex30, Zbtb45, Tlr2,
Skp2, Lmbrd2, Spag7, Dele1, Cd164, Proser1, Nhlrc3, Zc3h15, Ppp1r21, Srp54a, Zap70, Colq, Tln1, Creb3, Atp1a1, Khdrbs1, Rab10, Gtf3c6, Ssc5d, Drosha, 6030458C11Rik, Atad1, Trim34a, Srd5a3, Zfp943,
Zfp942, Tnpo3, Rnf44, Cetn3, Phf5a, Aco2, Stx12, Ptp4a1, Hbp1, Nucb1, Smarca5, Psma1, Socs1, Irf2, Prdx1, Zfp384, Taok3, Zfp385a, Acss1, Acaa2, Abracl, Ifngr1, Gpr108, Rpl15, Nkiras1,
Tbc1d23, Nsfl1c, Haspin, Fbxo7, Zfp263, Fanci, Atp6v1a, Upf1, Pik3r2, Flcn, Sugp2, Armc6, Tsc22d4, Sppl2a, Ikzf1, Prepl, Camkmt, Cuedc2, Tbc1d5, Chd9, Ube2i, Phf12, Zfp35, Serpini1, Pdcd10,
Iqgap2, Tti1, Rprd1b, Smim8, Tsga10, Tram1, Alad, Ippk, Ankhd1, Ndufs4, Hexim2, Btbd19, Srek1ip1, Cwc27, Msra, Zc3h12a, Hip1r, Dctn4, Cutc, Cox15, Kmt2b, Cilk1, Zfp119a, Vangl2, Prpf40a,
Arl6ip6, Sys1, Ilf3, Erbb3, F2r, 9930012K11Rik, Slc35a1, Banp, Atp6v0c, Pou2af1, Nrde2, Rab40c, Ptges3, Ermard, Bhlhe40, Cradd, Xpo5, Polh, Ep300, Serp1, Eif2a, G2e3, Timm23, Parg, Mapkapk5,
Zfp407, Adam19, Naa80, Hyal3, Ermardl1, Suz12, Tbck, Aimp1, Zfyve26, Stag1, Nsd3, Paip1, Scd1, Tsfm, Zrsr2, Zfp229, Ndfip2, Endou, Ubn2, Pet117, Kat14, Fbrs, Mat2a, Ankrd11, Cnpy3,
Itpkb, Trim25, Slc15a3, Elmod2, Ube2n, Tmtc4, Mepce, Mettl25, Ccdc59, Ypel5, Slbp, Cacul1, Capg, Cacybp, Gm51425, Arsg, Thrap3, Dnajb4, Nudt1, Pogz, Tmem18, Galk2, Fut8, Ust, Psmc2
